ventricular cardiac myofibril assembly
Mus musculus, Gene Ontology annotations

The process whose specific outcome is the progression of the ventricular cardiac myofibril over time, from its formation to the mature structure. A cardiac myofibril is a myofibril specific to cardiac muscle cells.

Identifier: GO:0055005
Synonyms: ventricular heart myofibril development
Parent terms: is a cardiac myofibril assembly; part of ventricular cardiac muscle cell development
Aspect: biological process
Evidence codes: IMP mutant phenotype

Genes annotated directly (2):
- Nkx2-5 (NK2 homeobox 5): acts upstream of or within, IMP (occurs in cardiac muscle cell; occurs in ventricle cardiac muscle) PMID:19546853
- Prox1 (prospero homeobox 1): involved in, IMP PMID:19091769
